# hepatocyte growth factor receptor binding

Organism: Macaca mulatta
Source: Gene Ontology annotations
Aspect: molecular function
Evidence codes: IEA electronic annotation

Binding to an hepatocyte growth factor receptor.

Genes annotated directly (2):
- GLMN (glomulin, FKBP associated protein): enables, IEA
- ESM1 (endothelial cell specific molecule 1): enables, IEA

Identifier: GO:0005171
Synonyms: HGF receptor binding
Parent terms: is a growth factor receptor binding
